# negative regulation of ERBB signaling pathway (GO:1901185)

Organism: Caenorhabditis elegans
Source: WormEnrichr library Coexpression Predicted GO Biological Process 2018
Set type: genes predicted for the term from their co-expression with genes already linked to it

Genes (200):
aat-3, acn-1, acr-8, acy-3, aex-3, afd-1, ajm-1, alg-1, apa-2, apl-1, asd-2, atf-2, atg-2, atgp-1, B0198.3, bicd-1, blmp-1, C14B9.2, cam-1, cbp-1, ccep-290, cdh-3, cdh-4, ced-11, ceh-20,
cfi-1, chd-3, che-3, clec-78, col-121, col-76, col-99, crb-1, crt-1, cst-2, daf-3, ddr-1, deb-1, dep-1, dgn-1, dlg-1, dnj-7, dpy-17, dpy-18, dpy-27, dre-1, dyc-1, dys-1, ebax-1, eef-1A.2,
egl-15, egl-19, egl-30, egl-44, egl-46, elks-1, emb-9, epi-1, eps-8, exc-7, F26A10.2, F43B10.1, F47G4.4, F54D1.6, fmi-1, frm-2, frm-3, ftt-2, gap-2, gck-4, gei-4, gid-2, gldi-7, glf-1, gpb-1,
grdn-1, grh-1, hbl-1, hda-4, hlb-1, hmr-1, hsp-3, jac-1, jmjd-3.1, jph-1, kin-20, klc-2, kpc-1, lam-1, lam-2, ldb-1, let-2, let-268, let-4, let-413, let-526, let-805, lgl-1, lin-10, lin-14,
lin-17, lin-59, lit-1, lrch-1, lrk-1, lrp-1, lrp-2, mab-20, madd-2, magi-1, mig-10, mig-15, mig-6, mrp-1, myo-3, myrf-2, nab-1, nhr-3, nid-1, nsy-1, par-1, pat-12, pat-2, pat-4, pdi-2,
pha-4, phy-2, plx-1, plx-2, pry-1, ptp-3, ptr-4, ptrn-1, pxn-2, R09E10.5, rbc-1, rgl-1, rhgf-2, rho-1, rpm-1, rrc-1, sax-3, sca-1, sdn-1, sdpn-1, sec-16A.2, set-16, set-30, shn-1, slo-1,
slt-1, sma-1, sma-9, snf-1, spc-1, sqt-3, src-1, sup-12, sup-26, sup-37, syd-2, syg-1, syg-2, T04B8.5, tag-343, ten-1, tln-1, toca-1, tsp-14, ttx-1, tub-2, twk-11, uggt-1, uig-1, unc-112,
unc-33, unc-34, unc-36, unc-44, unc-45, unc-5, unc-51, unc-52, unc-53, unc-6, unc-68, unc-70, unc-73, unc-82, unc-83, vab-10, vab-19, vav-1, ver-3, Y67D8C.9, zag-1, ZC190.4, zfh-2, zfp-1, zoo-1
